Organism: Homo sapiens
Source: Enrichr library BioPlex 2017
Set type: proteins that physically interact with the named protein or belong to its complex
Resource: http://bioplex.hms.harvard.edu/

Genes (21):
BPNT2, CNTNAP3, DCBLD2, DDX19B, EIF2AK3, EPHA3, EPHB4, HLA-DMB, HLA-DRB1, HLA-DRB5, KCNIP4, KLK4, LNPEP, LOC100294276, LRIG1, MAN2A2, NETO2, POMT2, SCARB1, TCTN2, TMEM97

Gene list: HLA-DRA
